Mtrr
Mus musculus, miEAA, miRTarBase mature

microRNAs (4):
mmu-miR-290a-5p, mmu-miR-292a-5p, mmu-miR-3087-3p, mmu-miR-3470b
